# Neuroectodermal Tumors, Primitive

Organism: Homo sapiens
Source: Harmonizome dataset CTD Gene-Disease Associations
Set type: disease
Association: gene-disease associations by manual literature curation
Measurement: association by literature curation

Genes (8):
PTCH1, HES1, NOTCH2, EWSR1, PMS2, SMO, PON1, HEY1

Link: http://ctdbase.org/detail.go?type=disease&acc=MESH:D018242
